cAMP-mediated signaling (GO:0019933)
Mus musculus, miEAA, GO Annotations indirect mature

microRNAs (57):
mmu-miR-10a-3p mmu-miR-1195 mmu-miR-1199-5p mmu-miR-124-3p mmu-miR-124-5p mmu-miR-129-1-3p mmu-miR-129-2-3p mmu-miR-129-5p mmu-miR-134-5p mmu-miR-145a-5p mmu-miR-149-5p mmu-miR-17-5p mmu-miR-181a-5p mmu-miR-199a-5p mmu-miR-19b-3p mmu-miR-202-3p mmu-miR-202-5p mmu-miR-24-3p mmu-miR-27a-5p mmu-miR-297a-5p mmu-miR-301b-3p mmu-miR-3064-5p mmu-miR-3085-3p mmu-miR-3087-3p mmu-miR-3089-5p
mmu-miR-30e-5p mmu-miR-324-3p mmu-miR-329-3p mmu-miR-335-3p mmu-miR-340-5p mmu-miR-343 mmu-miR-3473c mmu-miR-34c-5p mmu-miR-362-3p mmu-miR-374c-5p mmu-miR-375-3p mmu-miR-380-3p mmu-miR-466d-5p mmu-miR-466f-3p mmu-miR-466h-3p mmu-miR-466i-3p mmu-miR-466i-5p mmu-miR-466k mmu-miR-466l-5p mmu-miR-466n-5p mmu-miR-466q mmu-miR-467f mmu-miR-5101 mmu-miR-669b-5p mmu-miR-669c-3p
mmu-miR-669d-5p mmu-miR-709 mmu-miR-712-5p mmu-miR-760-5p mmu-miR-7a-5p mmu-miR-7b-5p mmu-miR-9-5p
